Organism: Mus musculus
Source: miEAA, miRTarBase mature

microRNAs (7):
mmu-miR-344d-3p mmu-miR-669i mmu-miR-324-3p mmu-miR-410-3p mmu-miR-344e-3p mmu-miR-669j mmu-miR-323-3p

microRNA set: Usp6nl
